microRNA set: positive regulation of intracellular cholesterol transport (GO:0032385)
Species: Mus musculus
Database: miEAA, GO Annotations indirect mature

microRNAs (1):
mmu-miR-17-5p
